# tRNA (adenine(58)-N1)-methyltransferase activity

Organism: Xenopus laevis
Source: Gene Ontology annotations
Aspect: molecular function
Evidence codes: IEA electronic annotation

Catalysis of the reaction: adenosine(58) in tRNA + S-adenosyl-L-methionine = H+ + N(1)-methyladenosine(58) in tRNA + S-adenosyl-L-homocysteine.

Genes annotated directly (2):
- trmt61a.L (tRNA methyltransferase 61A L homeolog): enables, IEA
- trmt61b.L (tRNA methyltransferase 61B L homeolog): enables, IEA

Identifier: GO:0160107
Synonyms: tRNA (adenine(58)-N(1))-methyltransferase activity; tRNA (m(1)A(58)) methyltransferase; tRNA m(1)A(58) methyltransferase
Parent terms: is a tRNA (adenine) methyltransferase activity
